Gene list: fras1
Species: Danio rerio
Database: FishEnrichr library GO Biological Process 2018
Set type: genes annotated to a Gene Ontology biological process

Genes (39):
- b3gat3 (beta-1,3-glucuronyltransferase 3 (glucuronosyltransferase I))
- col10a1a (collagen, type X, alpha 1a)
- col11a2 (collagen, type XI, alpha 2)
- col19a1 (collagen, type XIX, alpha 1)
- col1a1a (collagen, type I, alpha 1a)
- col2a1a (collagen, type II, alpha 1a)
- col2a1b (collagen, type II, alpha 1b)
- col4a2 (collagen, type IV, alpha 2)
- col4a3 (collagen, type IV, alpha 3)
- col4a4 (collagen, type IV, alpha 4)
- col4a5 (collagen type IV alpha 5 chain)
- col4a6 (collagen, type IV, alpha 6)
- col8a2 (collagen, type VIII, alpha 2)
- colec12 (collectin subfamily member 12)
- ext2 (exostosin glycosyltransferase 2)
- fkrp (fukutin related protein)
- gpc4 (glypican 4)
- has1 (hyaluronan synthase 1)
- has2 (hyaluronan synthase 2)
- has3 (hyaluronan synthase 3)
- hmcn1 (hemicentin 1)
- hmcn2 (hemicentin 2)
- itga5 (integrin subunit alpha 5)
- loxl4 (lysyl oxidase like 4)
- marco (macrophage receptor with collagenous structure)
- otol1a (otolin 1a)
- otol1b (otolin 1b)
- plod1a (procollagen-lysine, 2-oxoglutarate 5-dioxygenase 1a)
- plod2 (procollagen-lysine, 2-oxoglutarate 5-dioxygenase 2)
- plod3 (procollagen-lysine, 2-oxoglutarate 5-dioxygenase 3)
- prp
- reck (reversion-inducing-cysteine-rich protein with kazal motifs)
- si:dkey-117n7
- slc35b2 (solute carrier family 35 member B2)
- spint1a (serine peptidase inhibitor, Kunitz type 1 a)
- tgfbi (transforming growth factor, beta-induced)
- vangl2 (VANGL planar cell polarity protein 2)
- wu:fc38h03 (wu:fc38h03)
- zgc:113232 (zgc:113232)
